slc2a1
Homo sapiens, Harmonizome dataset GeneRIF Biological Term Annotations

solute carrier family 2 (facilitated glucose transporter), member 1. This gene encodes a major glucose transporter in the mammalian blood-brain barrier. The encoded protein is found primarily in the cell membrane and on the cell surface, where it can also function as a receptor for human T-cell leukemia virus (HTLV) I and II. Mutations in this gene have been found in a family with paroxysmal exertion-induced dyskinesia. [provided by RefSeq, Apr 2013] (NCBI Entrez Gene Database, 6513)

Set type: biological term
Association: gene-biological term associations from literature-supported statements describing functions of genes
Measurement: association by literature curation

Genes (8):
CTSD, DERL3, FKBP10, HIF1A, SLC2A1, SLC2A2, SLC2A3, SLC2A4
